Organism: Drosophila melanogaster
Source: Alliance of Genome Resources disease annotations
Evidence codes: IEA electronic annotation

Associated genes (1):
- nst (nesthocker): implicated via orthology, IEA based on PGM3 (Hsa)

Disease: immunodeficiency 23
A combined T cell and B cells immunodeficiency characterized by marked atopy and autoimmunity caused by increased T(H)2 and T(H)17 cytokine production by CD4(+) T cells, T-cell lymphopenia, reduced memory B-cell numbers, recurrent respiratory and skin infections beginning in early childhood, increased serum IgE, and variable developmental delay or intellectual impairment that has material basis in homozygous or compound heterozygous mutation in the PGM3 gene on chromosome 6q14.1.
Identifier: DOID:0111953
Synonyms: CID due to PGM3 deficiency; combined immunodeficiency due to PGM3 deficiency; IMD23; Immunodeficiency-Vasculitis-Myoclonus Syndrome; immunodeficiency with hyper IgE and cognitive impairment; IVMS
Parent terms: is a autosomal recessive disease; is a combined T cell and B cell immunodeficiency
